microbody (GO:0042579)
Caenorhabditis elegans, WormEnrichr library GO Cellular Component 2018

Set type: genes annotated to a Gene Ontology cellular component

Genes (33):
- acox-1.1 (Acyl-coenzyme A oxidase acox-1.1)
- acox-1.2 (Acyl-coenzyme A oxidase acox-1.2)
- acox-1.3 (Acyl-coenzyme A oxidase acox-1.3)
- acox-1.4 (Acyl-coenzyme A oxidase acox-1.4)
- acox-1.5 (putative acyl-coenzyme A oxidase acox-1.5)
- acox-1.6 (Acyl-coenzyme A oxidase)
- acox-3 (Acyl-coenzyme A oxidase acox-3)
- agxt-1 (Alanine--glyoxylate aminotransferase)
- B0395.3 (Choline/carnitine acyltransferase domain-containing protein)
- C15B12.1 (Putative sarcosine oxidase)
- C15B12.8 (sarcosine oxidasee (formaldehyde-forming))
- ctl-1 (Catalase-2)
- ctl-2 (Peroxisomal catalase 1)
- ctl-3 (Catalase)
- daf-22 (Non-specific lipid-transfer protein-like 2)
- dhs-28 (Ketoreductase domain-containing protein)
- dyn-1 (Dynamin)
- ech-8 (Enoyl-CoA Hydratase)
- ech-9 (Enoyl-CoA Hydratase)
- F32D8.13 (Phosphomevalonate kinase)
- F41E7.6 (Choline/carnitine acyltransferase domain-containing protein)
- F54B3.1 (Protein SZT2)
- fard-1 (Fatty acyl-CoA reductase)
- fis-1 (FIS1-related protein fis-1)
- fis-2 (FIS1-related protein fis-2)
- ges-1 (Gut esterase 1)
- gstk-1 (Glutathione S-transferase kappa 1)
- gstk-2 (Glutathione s-transferase kappa 2)
- hacl-1 (2-hydroxyacyl-CoA lyase)
- ndx-8 (Peroxisomal coenzyme A diphosphatase ndx-8)
- ndx-9 (NAD(+) diphosphatase;NAD-capped RNA hydrolase ndx-9)
- T20B3.1 (Choline/carnitine acyltransferase domain-containing protein)
- vps-34 (Phosphatidylinositol 3-kinase catalytic subunit type 3)
